PMC6129574 F5
Homo sapiens, Enrichr library PFOCR Pathways 2023

Study: PMC6129574
Set type: genes read from a pathway figure of a published paper
Resource: https://pfocr.wikipathways.org/

Genes (37):
ACP1 CAP2 CLU CPA2 CPS1 CUL3 FES HAS1 IDH2 MEST NOB1 NUCLEOLIN PGK1 PPT1 RET RPF1 RPF2 RPL28 RPL3 RPL30 RPL32 RPL32P4 RPL37A RPL38 RPN1
RPN2 RPS15 RPS20 SEC63 SKP1 SLA2 TAL1 TEF TPI1 UBA2 UTP23 VPS35
